# HAEMATOXYLIN

Organism: Homo sapiens
Source: Harmonizome dataset DGIdb Drug Targets 2026
Set type: drug
Association: protein-drug associations by data aggregation and curation
Measurement: association by data aggregation

Genes (25):
- CDK5R1 (cyclin dependent kinase 5 regulatory subunit 1)
- MPI (mannose phosphate isomerase)
- FGB (fibrinogen beta chain)
- ALPI (alkaline phosphatase, intestinal)
- ALPG (alkaline phosphatase, germ cell)
- ALPL (alkaline phosphatase, biomineralization associated)
- CDK5 (cyclin dependent kinase 5)
- WRN (WRN RecQ like helicase)
- ALOX15 (arachidonate 15-lipoxygenase)
- POLH (DNA polymerase eta)
- APEX1 (apurinic/apyrimidinic endodeoxyribonuclease 1)
- POLB (DNA polymerase beta)
- MAPK1 (mitogen-activated protein kinase 1)
- PLK1 (polo like kinase 1)
- FEN1 (flap structure-specific endonuclease 1)
- POLI (DNA polymerase iota)
- HPGD (15-hydroxyprostaglandin dehydrogenase)
- POLK (DNA polymerase kappa)
- KDM4E (lysine demethylase 4E)
- BAZ2B (bromodomain adjacent to zinc finger domain 2B)
- ALDH1A1 (aldehyde dehydrogenase 1 family member A1)
- HSD17B10 (hydroxysteroid 17-beta dehydrogenase 10)
- MAPT (microtubule associated protein tau)
- KDM4A (lysine demethylase 4A)
- VDR (vitamin D receptor)

Link: https://dgidb.org/results?searchType=drug&searchTerms=HAEMATOXYLIN
